# ATPase-coupled intramembrane lipid carrier activity

Organism: Xenopus tropicalis
Source: Gene Ontology annotations
Aspect: molecular function
Evidence codes: IBA biological aspect of ancestor; IEA electronic annotation

Catalysis of the movement of lipids from one membrane leaflet to the other, driven by ATP hydrolysis. This includes flippases and floppases.

Genes annotated directly (1):
- abca1 (ATP binding cassette subfamily A member 1): enables, IEA

Genes annotated directly: enables, IEA; IBA (15):
atp11a, atp10b, atp9a, XB994119, atp8b4, atp10d, atp9b, atp8b3, atp8b1, atp11c, atp10a, atp8a2, abca4, atp8a1, atp11b

Further genes annotated to more specific terms (2):
tmem30a, tmem30b

Identifier: GO:0140326
Parent terms: is a intramembrane lipid carrier activity; is a ATP-dependent activity
Child terms with annotated genes: flippase activity (8); floppase activity (2)
